Organism: Homo sapiens
Source: DISEASES (Jensen lab), knowledge channel; confidence from 1 to 5

Genes annotated directly (2):
- MYO5B (myosin VB): confidence 5, MedlinePlus
- STX3 (syntaxin 3): confidence 5, MedlinePlus

Term: microvillus inclusion disease
A congenital diarrhea characterized by onset of intractable life-threatening watery diarrhea during infancy, lack of microvilli on the surface of enterocytes and occurrence of intracellular vacuolar structures containing microvilli that has material basis in homozygous or compound heterozygous mutation in the MYO5B gene on chromosome 18q21.
Identifier: DOID:0060775
Synonyms: congenital familial protracted diarrhea with enterocyte brush-border abnormalities; congenital microvillous atrophy; congenital microvillus atrophy; Davidson disease; DIAR2; diarrhea 2 with microvillus atrophy
Parent terms: is a autosomal recessive disease; is a congenital diarrhea; is a glycoproteinosis; is a Malabsorption Syndromes
